# bergamottin

Organism: Homo sapiens
Source: Harmonizome dataset CTD Gene-Chemical Interactions
Set type: chemical
Association: gene-chemical associations by manual literature curation
Measurement: association by literature curation

A furanocoumarin that has formula C21H22O4. (Chemical Entities of Biological Interest Ontology, CHEBI_70476)

Genes (13):
- CYP2B6 (cytochrome P450 family 2 subfamily B member 6)
- UGT1A1 (UDP glucuronosyltransferase family 1 member A1)
- UGT1A8 (UDP glucuronosyltransferase family 1 member A8)
- CYP1A1 (cytochrome P450 family 1 subfamily A member 1)
- UGT1A10 (UDP glucuronosyltransferase family 1 member A10)
- UGT1A9 (UDP glucuronosyltransferase family 1 member A9)
- NR1I3 (nuclear receptor subfamily 1 group I member 3)
- UGT1A7 (UDP glucuronosyltransferase family 1 member A7)
- AHR (aryl hydrocarbon receptor)
- CYP1B1 (cytochrome P450 family 1 subfamily B member 1)
- CYP3A4 (cytochrome P450 family 3 subfamily A member 4)
- NR1I2 (nuclear receptor subfamily 1 group I member 2)
- CYP1A2 (cytochrome P450 family 1 subfamily A member 2)

Link: http://ctdbase.org/detail.go?type=chem&acc=C068337
